CD4-positive, alpha-beta T cell activation
Homo sapiens, Harmonizome dataset GO Biological Process Annotations 2025

The change in morphology and behavior of a CD4-positive, alpha-beta T cell resulting from exposure to a mitogen, cytokine, chemokine, cellular ligand, or an antigen for which it is specific. (Gene Ontology, GO_0035710)

Link: http://amigo.geneontology.org/amigo/term/GO:0035710
Set type: biological process
Association: gene-biological process associations from curated gene annotations
Measurement: association by literature curation

Genes (7):
CEBPB, TNFSF4, CDH26, NKG7, RSAD2, STOML2, HMGB1
